Organism: Mus musculus (genes given as human orthologs)
Source: Harmonizome dataset MPO Gene-Phenotype Associations
Set type: phenotype
Association: gene-phenotype associations from phenotyping studies of knockout mice
Measurement: association by various assays depending on phenotype

Genes (9):
SHC1, SPP1, TNFSF4, OLR1, APOE, HPS5, CSF1, PLA2G15, HPS4

Gene set: decreased susceptibility to atherosclerosis
less likely than normal to develop thickening and loss of elasticity of arterial walls, involving lipid deposition and thickening of intimal layers within arteries (Mammalian Phenotype Ontology, MP_0005341)
Link: http://www.informatics.jax.org/searches/Phat.cgi?id=MP:0005341
